Disease: autosomal recessive progressive external ophthalmoplegia with mitochondrial DNA deletions 2
Species: Mus musculus
Database: Alliance of Genome Resources disease annotations
Description: A chronic progressive external ophthalmoplegia characterized by adult onset of progressive external ophthalmoplegia, exercise intolerance, muscle weakness, and signs and symptoms of spinocerebellar ataxia that has material basis in homozygous or compound heterozygous mutation in the RNASEH1 gene on chromosome 2p25.3.
Identifier: DOID:0111515
Synonyms: adult-onset chronic progressive external ophthalmoplegia with mitochondrial myopathy; adult-onset CPEO with mitochondrial myopathy; autosomal recessive progressive external ophthalmoplegia 2; PEOB2; RNASEH1-RELATED CONDITION
Parent terms: is a Progressive External Ophthalmoplegia with Mitochondrial DNA Deletions, Autosomal Recessive
Evidence codes: IEA electronic annotation

Associated genes (1):
- Rnaseh1 (ribonuclease H1): implicated via orthology, IEA based on RNASEH1 (Hsa)
